Disease: lethal congenital contracture syndrome 4
Species: Homo sapiens
Database: Rat Genome Database disease ontology annotations
Description: A lethal congenital contracture syndrome that has material basis in homozygous mutation in the MYBPC1 gene on chromosome 12q23.
Identifier: DOID:0060654
Synonyms: LCCS4
Parent terms: is a lethal congenital contracture syndrome
Evidence codes: IAGP association of genotype and phenotype

Genes annotated directly (1):
- MYBPC1 (myosin binding protein C1): IAGP from ClinVar; IAGP from OMIM; IAGP from ClinVar PMID:18414213; 1 more
